Organism: Homo sapiens
Source: DIANA-TarBase v9 (part 3 of 3)

Targets supported by HITS-CLIP, PAR-CLIP, continued:
PITPNM3, PKD1, PKM, PKN1, PKN2, PLAG1, PLAU, PLD3, PLEC, PLEKHF2, PLEKHH1, PLEKHM2, PLEKHM3, PLPP2, PLS3, PLXNA1, PLXNA3, PLXNB2, PLXND1, PNMA1, PNPLA6, POFUT1, POGZ, POLB, POLR1A,
POLR2D, POLR2E, POLR2G, POLRMT, POMGNT1, POP7, POU2F1, PPARGC1B, PPAT, PPFIBP1, PPIB, PPIF, PPIL1, PPM1G, PPP1CC, PPP1R10, PPP1R13L, PPP1R14B, PPP1R16B, PPP1R37, PPP1R8, PPP1R9B, PPP2CA, PPP2CB, PPP2R1A,
PPP2R2A, PPRC1, PPT2, PRDM1, PRDM15, PRDX3, PREP, PREPL, PRKAA1, PRKAR1A, PRKAR2A, PRKCSH, PRKDC, PRMT1, PRMT2IP, PRMT5, PROSER1, PROSER3, PRPF19, PRPF3, PRPF8, PRR12, PRR14L, PRR3, PRR5-ARHGAP8,
PRRC1, PRRC2C, PRSS8, PSAP, PSMA1, PSMB4, PSMC3, PSMD2, PSME3IP1, PTBP3, PTEN, PTOV1, PTPN1, PTPN11, PTPN23, PTPN3, PTPN4, PTPRD, PTPRU, PTTG1IP, PUM2, PURA, PURB, PURG, PXDN,
PXN, R3HDM4, RAB11FIP1, RAB11FIP2, RAB30, RAB35, RAB36, RAB3B, RAB3GAP2, RAB4A, RAB5A, RAB5B, RAB7A, RABAC1, RABGAP1L, RAD54L2, RAI1, RALA, RALGAPA2, RALGPS2, RANBP10, RAPH1, RB1CC1, RBAK, RBCK1,
RBFOX2, RBL1, RBM15B, RBM33, RBM38, RBM5, RBMS2, RC3H1, RC3H2, RCBTB2, RCC1, REEP5, RELA, RERE, RETREG3, RETSAT, REV1, RFK, RFWD3, RFX7, RGP1, RGS1, RHBDD1, RHOF, RIC1,
RIMS3, RIOK3, RLF, RLIM, RNF138, RNF149, RNF167, RNF19A, RNF19B, RNF213, RNF217, RNF26, RNF41, RNF44, RNF8, RO60, ROBO1, RORA, RPIA, RPL19, RPL23, RPL27, RPL5, RPLP0, RPN1,
RPN2, RPRD1A, RPS15A, RPS27A, RPS3, RPS6KB1, RPS6KC1, RRM1, RRP12, RRP15, RSPRY1, RTL10, RTN3, RUNDC1, RUSC1, RUVBL1, RXRA, RYBP, SACS, SAMD4A, SAP18, SAP30L, SAPCD2, SARS1, SBK1,
SBNO1, SC5D, SCAF1, SCAF11, SCAF4, SCAI, SCAMP1, SCARB2, SCD, SCD5, SCRIB, SCYL1, SDC2, SDC3, SDF4, SEC11A, SEC16A, SEC23IP, SEC24A, SEC24C, SEC24D, SEC31A, SEC61A1, SEMA7A, SENP1,
SENP6, SENP7, SEPHS1, SEPSECS, SEPTIN11, SERBP1, SERINC1, SERINC2, SERINC3, SERINC5, SERPINB6, SERPINB9, SETD1B, SETD5, SETD6, SETDB1, SETX, SEZ6L2, SF3A1, SF3B1, SFPQ, SFXN1, SGK3, SGMS2, SH2B1,
SH3BGRL2, SH3BP4, SH3PXD2A, SHANK2, SHISA5, SHROOM3, SIN3B, SIRT1, SKI, SLC15A4, SLC16A3, SLC16A7, SLC25A16, SLC25A17, SLC25A25, SLC25A3, SLC25A36, SLC25A39, SLC25A44, SLC27A4, SLC29A1, SLC29A2, SLC2A1, SLC30A7, SLC31A1,
SLC35E1, SLC35F6, SLC38A1, SLC38A2, SLC39A1, SLC39A14, SLC39A3, SLC39A6, SLC3A2, SLC43A2, SLC45A4, SLC4A2, SLC4A8, SLC52A3, SLC6A14, SLC6A9, SLC71A1, SLC75A1, SLC7A1, SLC7A5, SLC7A6, SLPI, SMAD1, SMAD3, SMAD6,
SMARCA2, SMARCA4, SMARCAD1, SMARCC1, SMARCC2, SMARCD1, SMC1A, SMC3, SMG1, SMG7, SMG8, SMIM13, SMPD4, SMU1, SNAPC3, SNF8, SNN, SNRPB, SNRPC, SNRPD2, SNX11, SNX5, SNX8, SOCS5, SOCS6,
SOCS7, SOD1, SOX12, SOX4, SP1, SPAST, SPATS2L, SPECC1, SPEN, SPIN4, SPPL3, SPRY1, SPRY4, SPRYD4, SPTAN1, SPTLC2, SQOR, SQSTM1, SRCAP, SREBF1, SREK1IP1, SRGAP1, SRP14, SRP68, SRRM2,
SRSF1, SRSF11, SS18L1, SSH1, SSH2, SSR3, ST14, STARD10, STAT3, STAU1, STK35, STK38L, STRN3, STRN4, STT3A, STT3B, STX16, SUPT5H, SV2A, SVIL, SYDE1, SYMPK, SYNCRIP, SYT7, TACC1,
TACC2, TADA2B, TAF5, TALDO1, TANC1, TANC2, TANGO6, TAOK1, TAP2, TARDBP, TARS1, TASOR, TASOR2, TAX1BP1, TBC1D10B, TBC1D23, TBC1D24, TBCE, TBL1XR1, TCERG1, TCF3, TCP1, TEAD1, TENT4B, TENT5C,
TEP1, TFRC, TGFBI, TGFBR1, TGFBRAP1, THBS1, THUMPD1, TIAL1, TIGD5, TIMM17A, TIPRL, TLCD3A, TLE3, TLN1, TLR6, TM7SF3, TM9SF2, TM9SF3, TMED10, TMED2, TMED9, TMEM11, TMEM127, TMEM132A, TMEM145,
TMEM164, TMEM179B, TMEM218, TMEM25, TMEM259, TMEM41B, TMEM54, TMEM60, TMEM63A, TMEM63B, TMEM65, TMEM87A, TMX4, TNFRSF10B, TNFSF9, TNIK, TNKS, TNRC18, TNRC6B, TNRC6C, TOB2, TOE1, TOGARAM1, TOMM20, TOP1,
TP53BP1, TP53INP1, TPP2, TPR, TRA2B, TRAF5, TRAM2, TRAPPC10, TRAPPC2L, TRIM11, TRIM28, TRIM3, TRIO, TRIP13, TRMT2A, TRPM7, TRPS1, TRRAP, TSC22D2, TSC22D3, TSPAN14, TSPAN3, TST, TTC3, TTLL4,
TUBA1A, TUBA4A, TUBB, TUBB4B, TUFM, TULP4, TUT4, TWSG1, TXLNA, TXLNG, UBA1, UBA3, UBAP2L, UBE2K, UBE2O, UBE2Z, UBE3A, UBE3C, UBFD1, UBN1, UBN2, UBP1, UBQLN1, UBR3, UBR4,
UBTD2, UBTF, UGP2, UHRF1, UMOD, UMPS, UNK, UQCR11, UQCRC1, URM1, USP15, USP24, USP34, USP38, USP42, USP46, USP47, USP6NL, USP7, USPL1, UTY, UVRAG, VAC14, VASH2, VCPIP1,
VDAC1, VEGFA, VKORC1L1, VMA12, VPS13A, VPS13C, VPS18, VPS29, VPS37C, VWA8, WARS1, WASF2, WASF3, WBP11, WBP2, WDFY3, WDR26, WDR3, WDR4, WDR48, WDR75, WEE1, WIPF1, WIPF2, WIZ,
WNK1, WWC1, XBP1, XPO1, XPO4, XPOT, XRCC6, YARS1, YIF1B, YKT6, YOD1, YPEL2, YPEL5, YRDC, YTHDF1, YTHDF3, YY1, ZBED6, ZBTB2, ZBTB20, ZBTB21, ZBTB24, ZBTB34, ZBTB41, ZBTB43,
ZC3H12C, ZC3H13, ZC3H4, ZC3H7B, ZCCHC14, ZCCHC2, ZCCHC3, ZCCHC8, ZDHHC13, ZDHHC21, ZDHHC7, ZDHHC8, ZER1, ZFHX3, ZFP36, ZFP36L1, ZFX, ZFYVE26, ZKSCAN2, ZMYM2, ZMYM4, ZNF106, ZNF160, ZNF200, ZNF207,
ZNF251, ZNF286A, ZNF292, ZNF367, ZNF431, ZNF445, ZNF518B, ZNF562, ZNF592, ZNF605, ZNF609, ZNF618, ZNF622, ZNF628, ZNF644, ZNF652, ZNF655, ZNF687, ZNF771, ZNF827, ZNF92, ZSCAN25, ZSCAN29, ZXDA, ZZEF1,
ZZZ3

Targets supported by HITS-CLIP, PAR-CLIP, qCLASH (67):
- ACAP2 (ArfGAP with coiled-coil, ankyrin repeat and PH domains 2)
- ADAMTS3 (ADAM metallopeptidase with thrombospondin type 1 motif 3)
- ADH5 (alcohol dehydrogenase 5 (class III), chi polypeptide)
- ALDH3A2 (aldehyde dehydrogenase 3 family member A2)
- ALG13 (ALG13 UDP-N-acetylglucosaminyltransferase subunit)
- ALG3 (ALG3 alpha-1,3- mannosyltransferase)
- ASAP2 (ArfGAP with SH3 domain, ankyrin repeat and PH domain 2)
- ATP1A1 (ATPase Na+/K+ transporting subunit alpha 1)
- ATP5F1B (ATP synthase F1 subunit beta)
- AXL (AXL receptor tyrosine kinase)
- BAX (BCL2 associated X, apoptosis regulator)
- BLTP3A (bridge-like lipid transfer protein family member 3A)
- BTG2 (BTG anti-proliferation factor 2)
- CALM3 (calmodulin 3)
- CCDC80 (coiled-coil domain containing 80)
- CCSAP (centriole, cilia and spindle associated protein)
- CCT4 (chaperonin containing TCP1 subunit 4)
- CHKA (choline kinase alpha)
- CLTC (clathrin heavy chain)
- COL1A1 (collagen type I alpha 1 chain)
- DCP2 (decapping mRNA 2)
- DDX3Y (DEAD-box helicase 3 Y-linked)
- DDX52 (DExD-box helicase 52)
- DIAPH1 (diaphanous related formin 1)
- DST (dystonin)
- DVL3 (dishevelled segment polarity protein 3)
- DYNLT1 (dynein light chain Tctex-type 1)
- EPRS1 (glutamyl-prolyl-tRNA synthetase 1)
- FLNA (filamin A)
- FMR1 (fragile X messenger ribonucleoprotein 1)
- FRAS1 (Fraser extracellular matrix complex subunit 1)
- FSTL1 (follistatin like 1)
- FUBP1 (far upstream element binding protein 1)
- H1-2 (H1.2 linker histone, cluster member)
- HIC1 (HIC ZBTB transcriptional repressor 1)
- INSIG1 (insulin induced gene 1)
- IREB2 (iron responsive element binding protein 2)
- KDM3B (lysine demethylase 3B)
- KDM5A (lysine demethylase 5A)
- KMT5C (lysine methyltransferase 5C)
- LRRC59 (leucine rich repeat containing 59)
- MATCAP2 (microtubule associated tyrosine carboxypeptidase 2)
- MOB1A (MOB kinase activator 1A)
- MT-ND6 (mitochondrially encoded NADH dehydrogenase 6)
- MYO1E (myosin IE)
- N4BP2L1 (NEDD4 binding protein 2 like 1)
- NASP (nuclear autoantigenic sperm protein)
- NF1 (neurofibromin 1)
- NOTCH2 (notch receptor 2)
- NRDC (nardilysin convertase)
- PANK3 (pantothenate kinase 3)
- PLK2 (polo like kinase 2)
- SAMTOR (S-adenosylmethionine sensor upstream of mTORC1)
- SFT2D2 (SFT2 domain containing 2)
- SON (SON DNA and RNA binding protein)
- SRP72 (signal recognition particle 72)
- STRAP (serine/threonine kinase receptor associated protein)
- STRN (striatin)
- TICRR (TOPBP1 interacting checkpoint and replication regulator)
- TOP2B (DNA topoisomerase II beta)
- TOPORS (TOP1 binding arginine/serine rich protein, E3 ubiquitin ligase)
- TRAM1 (translocation associated membrane protein 1)
- TRPC4AP (transient receptor potential cation channel subfamily C member 4 associated protein)
- TUT7 (terminal uridylyl transferase 7)
- U2AF2 (U2 small nuclear RNA auxiliary factor 2)
- WAC (WW domain containing adaptor with coiled-coil)
- ZBTB37 (zinc finger and BTB domain containing 37)

Targets supported by HITS-CLIP, qCLASH (43):
- ESYT2 (extended synaptotagmin 2)
- CDC42BPA (CDC42 binding protein kinase alpha)
- TBC1D32 (TBC1 domain family member 32)
- VIRMA (vir like m6A methyltransferase associated)
- TXNRD1 (thioredoxin reductase 1)
- ABCF2 (ATP binding cassette subfamily F member 2)
- DNM3 (dynamin 3)
- RANBP2 (RAN binding protein 2)
- SHROOM2 (shroom family member 2)
- SNX24 (sorting nexin 24)
- DCUN1D5 (defective in cullin neddylation 1 domain containing 5)
- CBR1 (carbonyl reductase 1)
- RAB11B (RAB11B, member RAS oncogene family)
- LGR4 (leucine rich repeat containing G protein-coupled receptor 4)
- MRPS23 (mitochondrial ribosomal protein S23)
- KRT80 (keratin 80)
- MOCS2 (molybdenum cofactor synthesis 2)
- FOXO3 (forkhead box O3)
- KIAA1586 (KIAA1586)
- EXT1 (exostosin glycosyltransferase 1)
- ATPAF1 (ATP synthase mitochondrial F1 complex assembly factor 1)
- ANKS1A (ankyrin repeat and sterile alpha motif domain containing 1A)
- MAP4K5 (mitogen-activated protein kinase kinase kinase kinase 5)
- KLF4 (KLF transcription factor 4)
- ZDHHC17 (zDHHC palmitoyltransferase 17)
- GOLGA2 (golgin A2)
- ADAMTS9 (ADAM metallopeptidase with thrombospondin type 1 motif 9)
- F2RL1 (F2R like trypsin receptor 1)
- TMEM178B (transmembrane protein 178B)
- RTEL1 (regulator of telomere elongation helicase 1)
- PTAR1 (protein prenyltransferase alpha subunit repeat containing 1)
- GLRX3 (glutaredoxin 3)
- RPL13A (ribosomal protein L13a)
- LRRC40 (leucine rich repeat containing 40)
- PMPCA (peptidase, mitochondrial processing subunit alpha)
- H2BC8 (H2B clustered histone 8)
- IGF1 (insulin like growth factor 1)
- YME1L1 (YME1 like 1 ATPase)
- DHX15 (DEAH-box helicase 15)
- ENSG00000284946
- CPD (carboxypeptidase D)
- ADAMTS12 (ADAM metallopeptidase with thrombospondin type 1 motif 12)
- ATP11A (ATPase phospholipid transporting 11A)

Targets supported by Luciferase Reporter Assay (3):
FGA, PER1, COL10A1

Targets supported by Luciferase Reporter Assay, Microarrays, PAR-CLIP (1):
- SERPINH1 (serpin family H member 1)

Targets supported by Luciferase Reporter Assay, Microarrays, Western Blot (1):
ITGB1

Targets supported by Microarrays (169):
A4GALT, ACOX2, ADAM19, AHR, AKR1B10, AMIGO2, AMPD3, ANGPTL4, ANXA2R, AOPEP, AUNIP, B4GALT2, B4GALT5, B9D2, BCL3, BHLHE41, BPGM, C11orf86, C12orf76, C1QTNF6, C4BPA, C4BPB, CBY1, CCDC28B, CCN1,
CDADC1, CENPE, CFAP184, CHFR, CHML, CIDEC, CLDN4, CNPY4, COPS5, COQ5, CRYBG2, CT83, CUTC, CYP3A4, CYP3A7, CYP4F12, CYP4F8, DACT2, DHRS13, DHRS9, DRC10, EMP1, FANK1, FGFBP1, FLRT3,
FLVCR2, GABRE, GAL3ST1, GALNT1, GALNT5, GCHFR, GEMIN2, GGACT, GINS2, GPAT3, GRK6, GZMB, H1-0, H3-3A, H3C12, HACD1, HACL1, HDHD2, HENMT1, HOXA10, IGSF21, IL10RB, IL1R2, IL36RN, INSL4,
JAZF1, KCNN4, KCTD9, KLHL25, KNOP1, LCN8, LRP3, MAB21L4, MALL, MARVELD1, MBOAT1, MED20, METTL21A, MMP14, MORN2, MSANTD3, MTMR9, MYEOV, MYO5B, NDE1, NEUROD6, NKIRAS2, NMB, NOVA2, NQO2,
OAS1, ODAPH, OIP5, OR7C2, P3H4, PCGF6, PCSK5, PCYOX1L, PIR, PLAC8, PLAUR, PLLP, PPFIA4, PPP3CC, PRM1, PRPF38A, PRSS3, PSG6, PTGER2, PTHLH, PVALB, PXDC1, RFXAP, RGS2, RHPN2,
RNASE8, RNF5, SAMD5, SASS6, SFR1, SLC2A8, SLC30A3, SLC35G1, SLC43A1, SLC7A7, SMOX, SNX1, SPRR1A, SPTSSA, SRD5A1, SRPRB, STARD4, TBCEL, TCEAL2, TFCP2L1, TFPI2, TIMM13, TM4SF18, TMIGD2, TNFRSF11B,
TPRG1, TRAPPC3L, TRIAP1, TRIM24, TRIM29, TRMT10A, TUBAL3, TYW2, UCP1, UFSP2, UPK1B, USP44, VEPH1, WFDC3, WHR1, ZBED2, ZBED8, ZHX3, ZNF488

Targets supported by Microarrays, PAR-CLIP (49):
- SCNM1 (sodium channel modifier 1)
- CD9 (CD9 molecule)
- KCNK1 (potassium two pore domain channel subfamily K member 1)
- IL4R (interleukin 4 receptor)
- P3H2 (prolyl 3-hydroxylase 2)
- FYTTD1 (forty-two-three domain containing 1)
- INHBA (inhibin subunit beta A)
- TRIB3 (tribbles pseudokinase 3)
- OLR1 (oxidized low density lipoprotein receptor 1)
- EPHB3 (EPH receptor B3)
- SSR2 (signal sequence receptor subunit 2)
- DUSP4 (dual specificity phosphatase 4)
- COLGALT1 (collagen beta(1-O)galactosyltransferase 1)
- CCDC43 (coiled-coil domain containing 43)
- DAZAP2 (DAZ associated protein 2)
- TP53I3 (tumor protein p53 inducible protein 3)
- ABHD8 (abhydrolase domain containing 8)
- EPN2 (epsin 2)
- TXNDC16 (thioredoxin domain containing 16)
- PSKH1 (protein serine kinase H1)
- TSPAN4 (tetraspanin 4)
- AAR2 (AAR2 splicing factor)
- FFAR4 (free fatty acid receptor 4)
- PLK1 (polo like kinase 1)
- SLC39A10 (solute carrier family 39 member 10)
- FGF18 (fibroblast growth factor 18)
- F3 (coagulation factor III, tissue factor)
- TMEM134 (transmembrane protein 134)
- B4GALT1 (beta-1,4-galactosyltransferase 1)
- AREG (amphiregulin)
- SLC60A2 (solute carrier family 60 member 2)
- LMNB1 (lamin B1)
- HOMER2 (homer scaffold protein 2)
- PDGFA (platelet derived growth factor subunit A)
- ALG6 (ALG6 alpha-1,3-glucosyltransferase)
- COMMD7 (COMM domain containing 7)
- BOP1 (BOP1 ribosomal biogenesis factor)
- EPHA1 (EPH receptor A1)
- CCNE1 (cyclin E1)
- PIMREG (PICALM interacting mitotic regulator)
- ULBP2 (UL16 binding protein 2)
- SLC2A14 (solute carrier family 2 member 14)
- LIMS1 (LIM zinc finger domain containing 1)
- FANCC (FA complementation group C)
- TKT (transketolase)
- LEMD2 (LEM domain nuclear envelope protein 2)
- GPATCH3 (G-patch domain containing 3)
- CCDC167 (coiled-coil domain containing 167)
- MICA (MHC class I polypeptide-related sequence A)

Targets supported by Microarrays, PAR-CLIP, qCLASH (1):
AP2S1

Targets supported by Microarrays, qCLASH (2):
- CLDN1 (claudin 1)
- SLC25A33 (solute carrier family 25 member 33)

Targets supported by PAR-CLIP (940):
PTTG1, TMEM41A, JUN, SEL1L3, ALKBH5, LPL, PLEKHO2, HOXA9, IL17D, PDCL3, MAP3K6, PTPRS, TBC1D8, E2F2, WBP1L, GNA12, ZFP3, USP8, VOPP1, THRA, ADRM1, TMEM223, MYO9B, CEP95, HELQ,
SGTA, LIMK1, IKZF4, BMP1, TARS2, PRRC2A, PDXDC1, TAF5L, RBSN, PBXIP1, TAF3, IST1, IQCE, GALNT9, GRINA, CYB5B, MEGF8, ATG16L1, DSE, ROGDI, C1orf115, SETD1A, QSOX2, ZC3H18, C1orf198,
RNASEK-C17orf49, LATS2, ZNF384, KDM5D, METTL13, BRD10, PUF60, NOC2L, WWTR1, ILF2, TMEM115, MAP4, PAQR4, GRWD1, PIAS2, HOXB7, CFAP251, STX1A, KLHL23, TNRC6A, ATP9B, NOP14, LIN7C, XYLT2, WDCP,
ADISSP, MYH13, FZD8, BAIAP2, BMS1, CFAP58, MAPKAPK2, ZNF844, SMUG1, NABP2, RPL3, NLGN2, SYVN1, ING1, CHEK1, ENSA, TSKU, RIOK2, SLC9A1, MRPS26, CES2, CDYL, PFAS, HACL2, FAM76B,
ZSWIM8, GAS2L1, ZEB1, PRDX2, RNF38, RBIS, MTPN, SMTN, LUC7L2, UBE2J1, TMEM258, ATOSA, MGST1, IL17RD, GRXCR2, ITK, TRAIP, OSGEP, KANK1, EPS8L2, CSF1, ZNF318, NIPA2, DMTN, RABL6,
GSE1, SURF6, INPP1, LAMTOR1, ANKRD10, ZFTA, HMCES, TRAPPC3, CBFB, H2BC5, PNKD, TMEM161A, GPATCH1, NOMO3, WDR81, MARCHF9, CIB2, ATP13A3, GPX7, KDELR2, STX3, ADA, WDR41, GALK2, NACC1,
CS, TES, MRPS33, DHX34, VAMP8, C15orf40, CD4, ASPH, NFKB2, MZT2A, SEC24B, CYB5R3, C8orf33, CDIPT, SLC39A7, SAT2, KRTAP3-3, ETNK1, CCNI2, KLK6, ZNF598, LNX2, CACTIN, FST, GLS,
SACK1G, ANKRD36C, PPP2R5D, WTAP, TCL1A, RASGRP1, CEP126, VAPB, CDSN, WAPL, NPAS3, NPTX1, NELFB, PPP4C, ATP5MC2, NAA80, PPP1R11, PSIP1, KHSRP, PATL1, PARP10, RBM26, LY6K, ICOSLG, ARL14EP,
SMIM3, SUGP1, DCXR, TMED8, MRPL50, RPS4Y1, CTNNBL1, NUMBL, SRGN, TUBE1, P4HB, RBBP6, ACE, OAZ1, ANO8, OTX2, MBP, NREP, STING1, SCARB1, MED1, NCLN, SHC1, SIPA1, TSPAN19,
TM6SF1, EEF1D, CXCR4, ZNF678, ZDHHC3, ZNF382, HNRNPU, THOC7, IRAK1, HNRNPK, ANTXR2, ILDR2, TMUB1, MID1, RPL15, ELF4, MGAT5, CD209, EXOSC7, RXRB, TCF20, NLE1, CASP8, KRI1, MKNK2,
SOD2, P3H3, DMAC2, MTRNR2L1, IMMP1L, GUCA1B, LAMA4, BCL7B, TAP1, LDB1, CLDN3, TENT4A, GOLGA8A, BTBD6, ANO6, STMP1, SSB, SUB1, NHERF1, ZNF646, RAP1GAP2, MFN2, ALS2CL, IMPDH2, TRIM71,
NPY1R, FADS2, ATIC, TOR1B, PXYLP1, EIF2B5, AK2, CENPO, ZNF408, GRIP1, ADCY7, ARRDC1, NUDCD1, SF3B3, KIF2C, FA2H, PLCD3, TBX3, TUBA1C, CDH3, TRIM41, SCAMP2, TBC1D2, PLOD1, RNF6,
MACC1, USP36, GJB6, CPLANE2, FADS3, LSG1, TPBG, CDKN1A, ELMO2, H2AC20, RNF111, ANKDD1A, CAPN15, FAM234B, ASIC1, FDXR, TRIP6, CRK, AP1AR, RBM23, STIM2, LSM4, DIPK2A, SSR1, CLDN14,
C2orf76, ETV4, ISL2, P2RY1, ASH1L, PKD2, IRF4, DCAF13, AIFM2, RACK1, POLA2, NUP58, DCAF7, TIMELESS, MTMR7, TSPYL2, CRABP2, EFNA3, TBL2, CLTB, TUT1, WRNIP1, PXMP2, LCP1, FARP2,
BIRC5, CNNM2, TACO1, ADAMTS20, MLLT1, DDX47, RAC3, GNPDA1, UBC, SHARPIN, RANBP1, GDE1, RTN4, SLC38A12, PRSS53, TMED7, DMKN, DDX23, FBXO31, ATXN2, PPP4R2, PDP1, ZC3H14, ZMYND11, RBM3,
TRIB1, GTPBP4, TOR4A, CEACAM1, CEBPA, TRAF1, CHMP6, SLC18A2, BAG5, CYB561D1, SEPTIN8, PARP9, EIF3E, RAB22A, IPO4, UTP3, FOXO4, SEMA4C, ING5, FANCE, NAGLU, SUN2, EIF4A3, NR2C2AP, UNC5B,
HSPA5, ATXN3, DNASE2, BET1L, SH3BP2, TMEM238, SDAD1, LIF, SAMSN1, CCNI, SNAP29, WLS, PUS3, ZNF772, C6orf47, AXIN2, TERF2IP, GAB2, SBF1, GJA3, TMEM33, AXIN1, NME3, TOMM7, TFAM,
BCL11A, ZNF48, SIGIRR, ABHD4, MISP, USF2, MTF1, RAD1, OTUD4, MBD3, CSK, PHF1, PTBP1, ZNF28, ARHGAP33, CD80, RNF122, FBXO34, MARVELD3, TAF2, TMCO1, PARPBP, CHURC1, LIMD1, ZBTB4,
MANF, PSME3, XAB2, STK24, APBB1IP, SYT17, DPH6, NUDCD2, ZC3HC1, SLC17A5, RMI1, LRIG1, PARD6B, MED15, CCR5, STC2, POLR1D, PSMA5, FBXL18, PHACTR2, NAA40, MTPAP, CIMAP3, NGEF, RIPOR1,
SLC24A3, ST3GAL2, HYCC1, KCNH6, PRG4, TGIF2, ATP6V1G1, CDCA5, PKP1, SLX4, SNRNP200, MSL3, INTU, FSD1L, PACSIN2, RNF128, TLR2, ADRB1, NDUFAF7, MUC5B, ATN1, PTPRJ, TAS1R3, RBM46, TRIM25,
IMPG2, IQCF1, TSR1, TAF15, SF3A2, PGAP2, ITGA3, CAV2, CBL, SLC3A1, ZBTB45, RPS27AP5, PCLAF, TTC33, C20orf96, GJB3, SBNO2, TMEM109, ARMC5, NEURL1B, PRLHR, H4C3, PASK, HOXD9, NLRP2,
ACOT9, MSMP, IRS4, TOMM34, SRC, FASTK, FCF1, ATP5MF, TWF1, CFL1, TTLL12, WNT7B, RAB14, NAV3, PHLDA2, SYBU, BHLHE40, ZBTB49, SNRPD1, GSTO2, STEAP3, PRKRA, POM121C, ANKS6, TMEM62,
CPNE7, MST1R, DSG2, TPM3, OAS3, DNASE1L2, SSPN, TCF4, CYB561A3, ATF4, RUBCN, LFNG, CUX1, SLC38A7, POC1B-GALNT4, FBN3, TMPRSS6, NXPH4, MAPKAPK5, UNC119, HARS2, NOP9, TMEM214, COIL, TPRKB,
PDE4A, LDHB, RPL8, PNISR, PHB2, SCMH1, EHMT1, FBXL6, ZNF506, IFNAR1, SFT2D3, PISD, AREL1, NUTF2, SPON2, EPCAM, CHMP7, FLII, RREB1, ZNF629, USP27X, H2BC17, JHY, KLF16, ST6GALNAC4,
RALY, PSMF1, FANCM, CD99L2, MAFF, PLEKHG3, MYO1D, MIS18BP1, MTCL1, LMNB2, REEP4, SFN, MINPP1, ZFP64, PPP2R1B, ALG2, KATNA1, ENTPD4, AP3D1, MED4, DNAJB4, GPRC5A, OS9, DDX10, TPX2,
PAQR9, MFAP3, MYL12B, MRPL37, MRPL9, CHPF, BDP1, PDPR, TUBB6, BNC2, SF3B2, LEPROT, MCUR1, CHST3, TRIM37, CENPL, PNN, SAMD9L, RUSF1, CD99, SH2D3A, WDR97, BCL2L1, VSIR, NPM3,
SLC7A11, PIK3C2A, DGAT1, JAK3, LRRK1, NOL9, BMP2, WNK4, SURF4, VGLL4, ZBED5, MTHFD2, NUBPL, SLC34A1, ADGRA2, AHNAK, FAM185A, GPN2, HDGFL3, ENSG00000249209, PPP1R12C, ATP5F1C, MKX, NAB2, THAP2,
PTDSS1, DEF8, RAP1A, PLK3, SLC16A12, SUMO3, KLHL28, DOK1, ARHGEF40, MRPL42, KMT5A, UNC93B1, PIDD1, CLHC1, CHSY3, ARHGEF2, LCN10, COASY, DDX54, C21orf91, AOC2, SPEG, DENND5A, TSLIG3A, UBE2D4,
AHCY, MN1, RAET1L, ACTMAP, PELP1, GATAD2A, GORASP1, BRPF3, ZKSCAN7, GPR20, EIF1AD, NCAPH, GOSR2, NCSTN, GALNT6, ORC6, ZNF503, POLR2C, CLDN15, TGM2, ACAD9, NUCLEOLIN, NOP53, CD38, GK5,
SLC26A11, RHBDD3, KCNB1, PARP1, STK11, ZDHHC16, PRDM2, TNK1, TONSL, RRP36, USP10, ZNF595, ZYX, SEC14L1, POLI, LRRFIP1, HR, MAGEB2, CEP112, BSDC1, SNHG32, SERTAD1, DHRS7, ZNF778, RPL36,
DCK, NBAS, SARM1, ZXDC, EPHB4, GPR174, TMCC1, VCL, SNRK, TUSC2, ATG4C, FKBP14, IL16, MIB1, MEX3C, CEP104, KRIT1, PEX11G, EXOC7, ZNF197, KLHL21, STAG2, UBA2, DPF1, PRRT3,
RXFP1, PDK3, HLA-A, BCORL1, FAM53C, AKAP12, CDH24, PLEKHG2, SERTAD2, RPL7A, EEIG2, ANKRD13B, CDPF1, HOXA3, EEF1B2, PTGES2, IGFBP2, CLDN11, ARL2BP, DEF6, HNRNPH1, TSPYL5, NDRG1, SLC35A4, CHRAC1,
H2AC13, DHX33, NXF1, COL9A1, IP6K2, CERK, MBD1, PPARD, DERL2, FAM133A, C2orf72, CCDC14, BNIP3, SECISBP2, SLC27A1, TTC7A, TAF8, HMOX2, ARID3A, JMJD1C, DNAH11, SMARCD2, ZNF451, PLCXD2, SLC35H1,
TUBGCP3, S1PR1, CANT1, ABCC5, CSRNP1, MAP3K14, MSN, SRSF6, DVL1, ZNF185, SHANK3, DAZL, WRN, SLC29A3, HMGCR, CDC42EP1, RPTOR, TMPRSS2, TOM1, ATG2A, ENSG00000286143, WDR83OS, DDX46, USP12, TTC38,
TPRN, NSMF, FOXK1, HEATR5A, CASZ1, NDUFB2, TLCD3B, MAFK, CYLD, EEF2K, NECTIN1, MON1B, TGS1, HDGF, CIITA, NAT1, RPL22, ATF7, FZD2, PI4KB, RASSF5, SPATA2, TMUB2, MIEF2, GPAM,
MZT2B, SLC36A1, KRAS, AMN1, ARC, MRPL32, ST3GAL1, URI1, TMEM203, JPT2, ZNF703, AEN, WDR82, PRCC, CREBZF, ZNF574, SZRD1, ELF3, PDRG1, PGM3, ARF5, SACK1F, RER1, STRBP, IKZF2,
CLDN2, IL1RAP, CDCA2, DENND6B, KNL1, KCNJ5, ATAD2, MAF1, MAP3K10, ABHD15, EZR, ZNF518A, HARS1, BCL11B, PIK3R2, DPY19L1, RNF220, GAK, SAMD8, INO80D, VPS37B, CCDC9, SNRPD3, SLC22A14, COPS7B,
BYSL, SMCO2, S100A11, POM121, PDCD2, RIMBP3, DDOST, ATF5, DIRC1, LMO3, DAPK3, OAS2, LRRC4, DHRS2, NIPAL1

Targets supported by PAR-CLIP, Western Blot (1):
- TP53 (tumor protein p53)

Targets supported by PAR-CLIP, qCLASH (7):
ABCC2, BICD2, CSNK1D, FZD6, HIF3A, IPO7, UBXN2B

Targets supported by qCLASH (28):
HPGD CREB3L1 IGFN1 RAB10 PABPC1 HMGB2 RPL14 METTL14 RPL11 PHF8 YTHDC1 SLC35F5 ETFA B3GALNT2 SLC15A2 INTS4 RAC1 DHX40 RPL9 ZNF468 KTI12 MT-ND4L WDR62 CIAO1 RRM2B
NFE2L1 ALG10B CDHR1

microRNA: hsa-miR-29c-3p
